embryonic abdominal segment 2
Drosophila melanogaster, Alliance of Genome Resources curated wild-type expression

Any abdominal segment 2 of the embryo.

Identifier: FBbt:00000174
Parent terms: is a abdominal segment 2; is a embryonic anterior abdominal segment
Child terms with annotated genes: embryonic abdominal 2 neuromere (1)

Genes expressed here (4):
- Dh44 (Diuretic hormone 44): (embryonic stage 16, RNA in situ) PMID:23010511; (embryonic stage 17, RNA in situ) PMID:23010511
- Antp (Antennapedia): (embryonic stage 16, immunohistochemistry) PMID:12435360
- Ubx (Ultrabithorax): (embryonic stage, immunohistochemistry) PMID:12223408; (embryonic stage 15, immunohistochemistry) PMID:12435360
- mir-iab-4 (mir-iab-4 stem loop): (embryonic stage 14, RNA in situ) PMID:18172163
